Organism: Homo sapiens
Source: Enrichr library MAGMA Drugs and Diseases
Set type: genes mapped to variants associated with a trait
Resource: https://github.com/nybell/drugsets/tree/main/DATA/GENESETS

Genes (12):
- NR3C2 (nuclear receptor subfamily 3 group C member 2)
- NR1I2 (nuclear receptor subfamily 1 group I member 2)
- CYP2D6 (cytochrome P450 family 2 subfamily D member 6 (gene/pseudogene))
- CYP3A4 (cytochrome P450 family 3 subfamily A member 4)
- CYP2C19 (cytochrome P450 family 2 subfamily C member 19)
- NR3C1 (nuclear receptor subfamily 3 group C member 1)
- PGR (progesterone receptor)
- CYP2C9 (cytochrome P450 family 2 subfamily C member 9)
- EDN1 (endothelin 1)
- CRHR1 (corticotropin releasing hormone receptor 1)
- CYP1A2 (cytochrome P450 family 1 subfamily A member 2)
- GLCCI1 (glucocorticoid induced 1)

Gene set: Crohns Disease
